# quinone binding (GO:0048038)

Organism: Homo sapiens
Source: miEAA, GO Annotations indirect mature

microRNAs (48):
hsa-miR-362-3p hsa-miR-1-3p hsa-miR-4699-5p hsa-miR-4441 hsa-miR-1282 hsa-miR-335-3p hsa-miR-3941 hsa-miR-498-5p hsa-miR-1247-3p hsa-miR-6778-3p hsa-miR-374c-5p hsa-miR-4270 hsa-miR-211-3p hsa-miR-6727-3p hsa-miR-556-3p hsa-miR-8485 hsa-miR-1976 hsa-miR-3127-5p hsa-miR-6836-3p hsa-miR-6791-3p hsa-let-7d-5p hsa-miR-603 hsa-miR-6829-3p hsa-miR-6747-3p hsa-miR-577
hsa-miR-5001-3p hsa-miR-6754-5p hsa-miR-873-5p hsa-miR-5571-5p hsa-miR-369-3p hsa-miR-3622b-3p hsa-miR-6800-5p hsa-miR-504-5p hsa-miR-126-5p hsa-miR-765 hsa-miR-6765-3p hsa-miR-6787-3p hsa-miR-6814-5p hsa-miR-6504-3p hsa-miR-4279 hsa-miR-766-5p hsa-miR-26b-5p hsa-miR-3622a-3p hsa-miR-4722-3p hsa-miR-655-3p hsa-miR-155-5p hsa-miR-5580-3p hsa-miR-329-3p
